Organism: Xenopus tropicalis
Source: Gene Ontology annotations
Aspect: biological process
Evidence codes: IBA biological aspect of ancestor; IEA electronic annotation; ISS sequence or structural similarity

Genes annotated directly (2):
- cars2: acts upstream of or within, IEA | involved in, IBA
- cars1: acts upstream of or within, IEA; ISS | involved in, IBA

GO term: cysteinyl-tRNA aminoacylation
The process of coupling L-cysteine to cysteinyl-tRNA, catalyzed by cysteinyl-tRNA synthetase. A cysteinyl-tRNA synthetase is a class-I synthetase. The activated amino acid is transferred to the 2'-OH group of a cysteine-accepting tRNA. The 2'-O-aminoacyl-tRNA will ultimately migrate to the 3' position via transesterification.
Identifier: GO:0006423
Parent terms: is a tRNA aminoacylation for protein translation
